Mta2 (metastasis-associated gene family, member 2) (part 1 of 4)
Mus musculus, TFLink, small- and large-scale evidence

Targets (12490):
1110004F10Rik, 1500011B03Rik, 1700001O22Rik, 1700010I14Rik, 1700020L13Rik, 1700056E22Rik, 1700064H15Rik, 1700102P08Rik, 1810010H24Rik, 1810024B03Rik, 1810062G17Rik, 2010109A12Rik, 2010315B03Rik, 2200002D01Rik, 2210016L21Rik, 2210418O10Rik, 2310009B15Rik, 2310022A10Rik, 2310033P09Rik, 2310057M21Rik, 2310061I04Rik, 2410002F23Rik, 2510039O18Rik, 2610008E11Rik, 2610021A01Rik,
2610318N02Rik, 2700049A03Rik, 2810021J22Rik, 2810408A11Rik, 2900026A02Rik, 3110001I22Rik, 3110070M22Rik, 3300002I08Rik, 4833439L19Rik, 4921504E06Rik, 4930404H24Rik, 4930408O17Rik, 4930447C04Rik, 4930503L19Rik, 4930519G04Rik, 4930519P11Rik, 4930522L14Rik, 4930523C07Rik, 4930524J08Rik, 4930544D05Rik, 4930550C14Rik, 4930553M12Rik, 4930558K02Rik, 4931422A03Rik, 4933406P04Rik,
4933408J17Rik, 4933415A04Rik, 4933424G06Rik, 4933427D14Rik, 4933428G20Rik, 4933430I17Rik, 5730522E02Rik, 6030469F06Rik, 6430548M08Rik, 6430550D23Rik, 9030612E09Rik, 9130008F23Rik, 9130213A22Rik, 9130230L23Rik, 9430015G10Rik, 9530068E07Rik, A130057D12Rik, A430033K04Rik, A4galt, A530084C06Rik, A630001G21Rik, A630023A22Rik, A630095N17Rik, A730049H05Rik, A730061H03Rik,
A830005F24Rik, A930002H24Rik, A930003A15Rik, A930004D18Rik, A930033H14Rik, AA474408, Aaas, Aacs, Aagab, Aak1, Aamdc, Aamp, Aar2, Aars1, Aars2, Aarsd1, Aasdh, Aasdhppt, Aatf, Aatk, AB124611, Abat, Abca1, Abca14, Abca17,
Abca2, Abca3, Abca4, Abca5, Abca7, Abca8a, Abca8b, Abcb10, Abcb1b, Abcb4, Abcb6, Abcb7, Abcb8, Abcb9, Abcc1, Abcc10, Abcc2, Abcc4, Abcc5, Abcd1, Abcd2, Abcd3, Abcd4, Abce1, Abcf1,
Abcf2, Abcf3, Abcg1, Abcg2, Abcg3, Abhd10, Abhd11, Abhd12, Abhd13, Abhd14a, Abhd14b, Abhd15, Abhd16a, Abhd17a, Abhd17b, Abhd17c, Abhd18, Abhd2, Abhd3, Abhd4, Abhd5, Abhd6, Abhd8, Abi1, Abi2,
Abi3, Abitram, Abl1, Abl2, Ablim1, Ablim2, Ablim3, Abr, Abraxas1, Abraxas2, Abt1, Abtb1, Abtb2, Abtb3, Acaa1a, Acaa2, Acaca, Acacb, Acad10, Acad11, Acad12, Acad8, Acad9, Acadl, Acadm,
Acads, Acadsb, Acadvl, Acan, Acap1, Acap2, Acap3, Acat1, Acat2, Acbd3, Acbd4, Acbd5, Acbd6, Acbd7, Accs, Acd, Acer2, Acer3, Ache, Acin1, Ackr3, Ackr4, Acly, Aco1, Aco2,
Acot1, Acot13, Acot2, Acot4, Acot7, Acot8, Acot9, Acox1, Acox3, Acp1, Acp2, Acp5, Acp6, Acsf2, Acsf3, Acsl1, Acsl3, Acsl4, Acss1, Acss2, Actb, Actg1, Actg2, Actl6a, Actn3,
Actn4, Actr10, Actr1a, Actr1b, Actr2, Actr3, Actr3b, Actr6, Actr8, Actrt3, Acvr1, Acvr1b, Acvr1c, Acvr2a, Acvr2b, Acvrl1, Acy1, Acy3, Acyp1, Adam10, Adam11, Adam12, Adam15, Adam17, Adam19,
Adam2, Adam22, Adam23, Adam33, Adam5, Adam9, Adamts1, Adamts10, Adamts12, Adamts13, Adamts15, Adamts17, Adamts19, Adamts2, Adamts3, Adamts5, Adamts6, Adamts8, Adamts9, Adamtsl2, Adamtsl3, Adamtsl4, Adamtsl5, Adap1, Adap2,
Adar, Adarb1, Adat1, Adat3, Adck1, Adck2, Adck5, Adcy1, Adcy3, Adcy6, Adcy7, Adcy9, Adcyap1r1, Add1, Add3, Adgra2, Adgra3, Adgrb1, Adgrb3, Adgre5, Adgrg1, Adgrg5, Adgrg6, Adgrl1, Adgrl2,
Adgrl3, Adh5, Adi1, Adipoq, Adipor1, Adipor2, Adk, Adnp, Adnp2, Ado, Adora1, Adora2b, Adpgk, Adprh, Adprm, Adprs, Adra1b, Adra1d, Adra2b, Adrb2, Adrm1, Adsl, Adss1, Adss2, Aebp1,
Aebp2, Aen, Afap1, Afap1l1, Afdn, Aff1, Aff4, Afg1l, Afg2a, Afg3l1, Afg3l2, Afmid, Aftph, Aga, Agap1, Agap3, Agbl3, Agbl5, Agfg1, Agfg2, Aggf1, Agk, Agl, Ago1, Ago2,
Ago3, Agpat1, Agpat2, Agpat3, Agpat4, Agps, Agrn, Agtpbp1, Agtr1a, Agtrap, Agxt, Ahctf1, Ahcy, Ahcyl1, Ahcyl2, Ahdc1, Ahi1, Ahnak, Ahsa1, Ahsa2, Ahsg, AI854703, AI987944, Aida, Aif1l,
Aifm1, Aig1, Aim2, Aimp1, Aimp2, Aip, Aipl1, Aire, Airim, Ajap1, Ajm1, Ajuba, Ak1, Ak2, Ak3, Ak4, Ak5, Ak6, Ak8, Ak9, Akain1, Akap1, Akap10, Akap11, Akap12,
Akap13, Akap17b, Akap7, Akap8, Akap8l, Akap9, Akip1, Akirin1, Akirin2, Akna, Aknad1, Akr1a1, Akr1b1, Akr1b10, Akr1c13, Akr1e1, Akr7a5, Akt1, Akt1s1, Akt2, Akt3, Aktip, Alad, Alas1, Alcam,
Aldh16a1, Aldh18a1, Aldh1a3, Aldh1b1, Aldh1l2, Aldh2, Aldh3a1, Aldh3a2, Aldh3b1, Aldh6a1, Aldh7a1, Aldh9a1, Aldoa, Aldoc, Alg1, Alg10, Alg11, Alg12, Alg13, Alg2, Alg3, Alg5, Alg6, Alg8, Alg9,
Alkbh1, Alkbh2, Alkbh3, Alkbh4, Alkbh5, Alkbh6, Alkbh7, Alkbh8, Alms1, Alox12e, Alox5ap, Aloxe3, Alpk3, Alpl, Als2, Als2cl, Alyref, Alyref2, Amacr, Ambra1, Amd1, Amdhd1, Amdhd2, Amer1, Amer2,
Amer3, Amfr, Amhr2, Amigo1, Amigo2, Amigo3, Ammecr1, Ammecr1l, Amn1, Amot, Amotl1, Amotl2, Ampd2, Ampd3, Amph, Amz1, Amz2, Anapc1, Anapc10, Anapc11, Anapc13, Anapc15, Anapc16, Anapc2, Anapc4,
Anapc5, Anapc7, Ang, Angel1, Angel2, Angpt1, Angptl2, Angptl4, Ank, Ank1, Ank2, Ank3, Ankfy1, Ankhd1, Ankib1, Ankle1, Ankle2, Ankmy2, Ankra2, Ankrd1, Ankrd10, Ankrd12, Ankrd13a, Ankrd13c, Ankrd13d,
Ankrd16, Ankrd17, Ankrd2, Ankrd24, Ankrd26, Ankrd27, Ankrd28, Ankrd29, Ankrd34b, Ankrd35, Ankrd37, Ankrd39, Ankrd40, Ankrd42, Ankrd44, Ankrd45, Ankrd46, Ankrd50, Ankrd52, Ankrd54, Ankrd55, Ankrd6, Ankrd60, Ankrd63, Ankrd9,
Anks1, Anks1b, Anks3, Anks6, Ankzf1, Anln, Ano1, Ano10, Ano6, Anp32a, Anp32b, Anp32e, Anpep, Antkmt, Antxr1, Antxr2, Anxa1, Anxa11, Anxa2, Anxa3, Anxa4, Anxa5, Anxa6, Anxa7, Aoah,
Aoc3, Aox1, Aox3, Ap1ar, Ap1b1, Ap1g1, Ap1g2, Ap1m1, Ap1s1, Ap1s2, Ap1s3, Ap2a1, Ap2a2, Ap2b1, Ap2m1, Ap2s1, Ap3b1, Ap3d1, Ap3m1, Ap3m2, Ap3s2, Ap4b1, Ap4e1, Ap4m1, Ap5b1,
Ap5m1, Ap5s1, Ap5z1, Apaf1, Apba1, Apba2, Apba3, Apbb1, Apbb1ip, Apbb2, Apbb3, Apc, Apc2, Apcdd1, Apeh, Apela, Apex2, Aph1a, Aph1b, Aph1c, Api5, Apip, Aplf, Aplp2, Apmap,
Apobec1, Apobec3, Apobr, Apod, Apoe, Apoh, Apol10b, Apol7a, Apol7e, Apoo, Apool, App, Appbp2, Appl1, Appl2, Aprt, Aptx, Aqp1, Aqp11, Aqp3, Aqp5, Aqp7, Aqp9, Aqr, Ar,
Araf, Arap1, Arap2, Arb2a, Arc, Arcn1, Arel1, Arf1, Arf2, Arf3, Arf4, Arf6, Arfgap1, Arfgap2, Arfgap3, Arfgef1, Arfgef3, Arfip1, Arfip2, Arfrp1, Arglu1, Arhgap1, Arhgap10, Arhgap11a, Arhgap12,
Arhgap15, Arhgap17, Arhgap18, Arhgap19, Arhgap20, Arhgap21, Arhgap22, Arhgap23, Arhgap24, Arhgap25, Arhgap26, Arhgap27, Arhgap28, Arhgap29, Arhgap30, Arhgap31, Arhgap32, Arhgap33, Arhgap35, Arhgap39, Arhgap4, Arhgap42, Arhgap44, Arhgap45, Arhgap6,
Arhgap8, Arhgap9, Arhgdia, Arhgdib, Arhgdig, Arhgef1, Arhgef10, Arhgef10l, Arhgef11, Arhgef12, Arhgef16, Arhgef17, Arhgef18, Arhgef19, Arhgef2, Arhgef25, Arhgef26, Arhgef28, Arhgef3, Arhgef37, Arhgef39, Arhgef4, Arhgef40, Arhgef5, Arhgef6,
Arhgef7, Arhgef9, Arid1a, Arid1b, Arid2, Arid3a, Arid3b, Arid3c, Arid4a, Arid4b, Arid5a, Arid5b, Arih1, Arih2, Ark2c, Ark2n, Arl1, Arl10, Arl11, Arl13b, Arl14ep, Arl15, Arl16, Arl2, Arl2bp,
Arl3, Arl4a, Arl4c, Arl4d, Arl5a, Arl5b, Arl5c, Arl6, Arl6ip1, Arl6ip4, Arl6ip5, Arl6ip6, Arl8a, Arl8b, Armc1, Armc10, Armc2, Armc5, Armc6, Armc7, Armc8, Armc9, Armcx1, Armcx2, Armcx4,
Armcx5, Armcx6, Armh1, Armh3, Arnt, Arnt2, Arpc1a, Arpc1b, Arpc2, Arpc3, Arpc4, Arpc5, Arpc5l, Arpp19, Arpp21, Arrb1, Arrb2, Arrdc1, Arrdc2, Arrdc3, Arrdc4, Arsa, Arsb, Arsg, Arsk,
Art2b, Art5, Arv1, Arvcf, Arx, Asah1, Asap1, Asap2, Asap3, Asb1, Asb10, Asb13, Asb15, Asb3, Asb6, Asb7, Asb8, Ascc1, Ascc2, Ascc3, Ascl4, Asf1a, Asf1b, Asgr1, Ash1l,
Ash2l, Asic1, Asic3, Asl, Asns, Asnsd1, Aspa, Asph, Asphd1, Asphd2, Aspm, Aspscr1, Asrgl1, Ass1, Aste1, Astl, Asxl1, Asxl2, Asxl3, Atad1, Atad2, Atad2b, Atad3a, Atad5, Atat1,
Atcay, Ate1, Atf1, Atf2, Atf3, Atf4, Atf5, Atf6, Atf6b, Atf7, Atf7ip, Atg10, Atg101, Atg12, Atg13, Atg14, Atg16l1, Atg16l2, Atg2a, Atg2b, Atg3, Atg4a, Atg4b, Atg4c, Atg4d,
Atg5, Atg7, Atg9a, Atg9b, Atic, Atl1, Atl2, Atl3, Atm, Atmin, Atn1, Atoh7, Atosa, Atosb, Atox1, Atp10a, Atp10d, Atp11a, Atp11b, Atp11c, Atp13a1, Atp13a2, Atp13a3, Atp1a1, Atp1a2,
Atp1a3, Atp1b1, Atp1b2, Atp1b3, Atp2a2, Atp2a3, Atp2b1, Atp2b2, Atp2b4, Atp2c1, Atp4a, Atp5f1a, Atp5f1c, Atp5f1d, Atp5f1e, Atp5if1, Atp5mc1, Atp5mc2, Atp5mc3, Atp5me, Atp5mf, Atp5mg, Atp5mj, Atp5mk, Atp5pb,
Atp5pd, Atp5pf, Atp5po, Atp6ap1, Atp6ap2, Atp6v0a1, Atp6v0a2, Atp6v0a4, Atp6v0b, Atp6v0c, Atp6v0d1, Atp6v0d2, Atp6v0e, Atp6v1a, Atp6v1b2, Atp6v1c1, Atp6v1c2, Atp6v1d, Atp6v1e1, Atp6v1f, Atp6v1g1, Atp6v1g2, Atp6v1h, Atp7a, Atp7b,
Atp8a1, Atp8b2, Atp8b4, Atp8b5, Atp9a, Atp9b, Atpaf1, Atpaf2, Atpsckmt, Atr, Atraid, Atrip, Atrn, Atrnl1, Atrx, Atxn1, Atxn10, Atxn1l, Atxn2, Atxn2l, Atxn3, Atxn7, Atxn7l1, Atxn7l2, Atxn7l3,
Atxn7l3b, AU040320, AU041133, Auh, Aunip, Aup1, Aurka, Aurkaip1, Aurkb, Auts2, Avl9, Avpi1, AW146154, AW554918, Axdnd1, Axin1, Axin2, Axl, Azi2, Azin1, Azin2, B230217C12Rik, B230307C23Rik, B2m, B3galnt1,
B3galnt2, B3galt2, B3galt4, B3galt5, B3galt6, B3gat3, B3glct, B3gnt2, B3gnt5, B3gnt6, B3gnt7, B3gnt9, B4galnt1, B4galnt3, B4galnt4, B4galt1, B4galt2, B4galt3, B4galt4, B4galt5, B4galt6, B4galt7, B4gat1, B9d1, B9d2,
Baalc, Babam1, Babam2, Bacc1, Bace1, Bach1, Bach2, Bad, Bag1, Bag2, Bag3, Bag4, Bag5, Bag6, Bahcc1, Bahd1, Baiap2, Baiap3, Bak1, Bambi, Banf1, Bank1, Banp, Bap1, Bard1,
Barhl1, Barx2, Basp1, Batf, Batf2, Batf3, Bax, Baz1a, Baz1b, Baz2b, BB014433, Bbc3, Bbip1, Bbof1, Bbs1, Bbs10, Bbs12, Bbs4, Bbs5, Bbs7, Bbs9, Bbx, BC024978, BC025920, BC034090,
BC035044, BC049762, BC106179, Bcam, Bcan, Bcap29, Bcap31, Bcar1, Bcar3, Bcas2, Bcas3, Bcat1, Bcat2, Bccip, Bcdin3d, Bche, Bckdha, Bckdhb, Bckdk, Bcl10, Bcl11a, Bcl11b, Bcl2, Bcl2a1c, Bcl2l1,
Bcl2l11, Bcl2l12, Bcl2l13, Bcl2l14, Bcl3, Bcl6, Bcl6b, Bcl7a, Bcl7b, Bcl7c, Bcl9, Bcl9l, Bclaf1, Bclaf3, Bcor, Bcorl1, Bcr, Bcs1l, Bdh2, Bdkrb1, Bdnf, Bdp1, Becn1, Begain, Bend3,
Bend4, Bend5, Bend6, Bend7, Best1, Bet1, Bet1l, Bfar, Bfsp1, Bfsp2, Bhlha15, Bhlhb9, Bhlhe40, Bhlhe41, Bicc1, Bicd1, Bicd2, Bicdl1, Bicdl2, Bicral, Bid, Bin2, Bin3, Birc2, Birc3,
Birc5, Birc6, Birc7, Bivm, Blcap, Blm, Blmh, Bloc1s1, Bloc1s2, Bloc1s3, Bloc1s4, Bloc1s5, Bloc1s6, Bltp1, Bltp3a, Bltp3b, Blvra, Blvrb, Blzf1, Bmal1, Bmf, Bmi1, Bmp1, Bmp2k, Bmp6,
Bmp7, Bmp8a, Bmper, Bmpr1a, Bmpr1b, Bmpr2, Bms1, Bmyc, Bnc2, Bnip1, Bnip2, Bnip3, Bnip3l, Bod1, Bod1l, Bok, Bola1, Bola2, Bola3, Boll, Bop1, Bora, Borcs5, Borcs6, Borcs8,
Bpgm, Bphl, Bpi, Bpifb4, Bpnt1, Bpnt2, Bptf, Braf, Brap, Brat1, Brca1, Brca2, Brcc3, Brd1, Brd10, Brd2, Brd3, Brd4, Brd7, Brd8, Brd9, Brdt, Brf1, Brf2, Bri3,
Bri3bp, Brip1, Brix1, Brk1, Brme1, Brms1, Brms1l, Brox, Brpf1, Brpf3, Brwd1, Brwd3, Bscl2, Bsdc1, Bsg, Bsn, Bspry, Bst2, Btaf1, Btbd1, Btbd10, Btbd19, Btbd2, Btbd3, Btbd6,
Btbd7, Btbd8, Btbd9, Btc, Btd, Btf3, Btf3l4, Btg1, Btg2, Btg3, Btla, Btnl10, Btrc, Bub1, Bub1b, Bub3, Bud13, Bud23, Bud31, Bzw1, Bzw2, C130050O18Rik, C1galt1, C1galt1c1, C1qbp,
C1ql1, C1ql4, C1qtnf1, C1qtnf5, C1ra, C1rb, C1rl, C1s1, C2, C2cd2, C2cd2l, C2cd3, C2cd4c, C2cd5, C3, C4b, C730034F03Rik, C8g, Ca11, Ca13, Ca14, Ca2, Ca5a, Ca7, Ca8,
Ca9, Caap1, Cab39, Cab39l, Cabin1, Cables1, Cables2, Cabp1, Cabp7, Cabyr, Cacfd1, Cachd1, Cacna1a, Cacna1b, Cacna1c, Cacna1d, Cacna1g, Cacna1h, Cacna1s, Cacna2d2, Cacna2d4, Cacnb2, Cacnb3, Cacng2, Cacng3,
Cacng4, Cacng7, Cacng8, Cactin, Cacul1, Cacybp, Cad, Cadm2, Cadm4, Cadps2, Cage1, Calb2, Calcb, Calcoco1, Calcrl, Cald1, Calhm2, Calhm5, Calhm6, Calm1, Calm2, Calm3, Calml4, Calr, Calr3,
Calu, Camk1d, Camk1g, Camk2b, Camk2d, Camk2g, Camk2n1, Camk2n2, Camk4, Camkk1, Camkk2, Camkmt, Camkv, Caml, Camp, Camsap1, Camsap2, Camta1, Camta2, Cant1, Canx, Cap1, Cap2, Capn1, Capn10,
Capn15, Capn2, Capn3, Capn5, Capn7, Capns1, Caprin1, Caprin2, Capza1, Capza2, Capzb, Card11, Card19, Card6, Carf, Carhsp1, Carinh, Carm1, Carmil1, Carmil3, Carnmt1, Cars1, Cars2, Cartpt, Casc3,
Casd1, Cask, Caskin2, Casp2, Casp3, Casp4, Casp6, Casp7, Casp8, Casp8ap2, Casp9, Casq1, Cass4, Cast, Castor1, Castor2, Casz1, Cat, Catip, Catsper2, Catsperd, Catspere2, Catsperg1, Cav1, Cav2,
Cavin1, Cavin2, Cavin3, Cavin4, Cbarp, Cbfa2t2, Cbfa2t3, Cbfb, Cbl, Cblb, Cblc, Cbll1, Cbln1, Cbln3, Cbr1, Cbr3, Cbr4, Cbx1, Cbx2, Cbx4, Cbx5, Cbx6, Cbx7, Cbx8, Cby1,
Cc2d1a, Cc2d1b, Cc2d2a, Ccar1, Ccar2, Ccdc102a, Ccdc107, Ccdc112, Ccdc116, Ccdc117, Ccdc12, Ccdc120, Ccdc122, Ccdc124, Ccdc126, Ccdc127, Ccdc134, Ccdc136, Ccdc137, Ccdc138, Ccdc14, Ccdc141, Ccdc146, Ccdc148, Ccdc15,
Ccdc150, Ccdc157, Ccdc159, Ccdc160, Ccdc162, Ccdc163, Ccdc167, Ccdc17, Ccdc170, Ccdc171, Ccdc174, Ccdc177, Ccdc18, Ccdc180, Ccdc181, Ccdc184, Ccdc186, Ccdc191, Ccdc192, Ccdc22, Ccdc25, Ccdc28a, Ccdc28b, Ccdc3, Ccdc30,
Ccdc32, Ccdc34, Ccdc38, Ccdc39, Ccdc40, Ccdc42, Ccdc43, Ccdc47, Ccdc50, Ccdc51, Ccdc57, Ccdc59, Ccdc6, Ccdc61, Ccdc62, Ccdc63, Ccdc66, Ccdc68, Ccdc69, Ccdc71, Ccdc71l, Ccdc73, Ccdc74a, Ccdc77, Ccdc78,
Ccdc8, Ccdc80, Ccdc83, Ccdc85a, Ccdc85b, Ccdc85c, Ccdc86, Ccdc87, Ccdc88a, Ccdc88b, Ccdc88c, Ccdc9, Ccdc92, Ccdc92b, Ccdc93, Ccdc97, Ccdc9b, Cchcr1, Ccin, Ccl2, Ccl25, Ccl4, Ccl6, Ccl7, Ccl9,
Ccm2, Ccn1, Ccn2, Ccn4, Ccn5, Ccna1, Ccna2, Ccnb1, Ccnb2, Ccnc, Ccnd1, Ccnd2, Ccnd3, Ccndbp1, Ccne1, Ccne2, Ccnf, Ccng1, Ccng2, Ccnh, Ccni, Ccnj, Ccnjl, Ccnk, Ccnl1,
Ccnl2, Ccno, Ccnq, Ccnt1, Ccnt2, Ccny, Ccnyl1, Ccp110, Ccpg1, Ccr4, Ccr5, Ccr7, Ccr9, Ccs, Ccsap, Ccser1, Ccser2, Cct2, Cct3, Cct4, Cct5, Cct6b, Cct7, Cct8, Ccz1,
Cd101, Cd109, Cd151, Cd160, Cd164, Cd1d1, Cd2, Cd200r4, Cd247, Cd24a, Cd27, Cd274, Cd276, Cd28, Cd2ap, Cd2bp2, Cd300c, Cd300lf, Cd320, Cd33, Cd34, Cd37, Cd3d, Cd3e, Cd3g,
Cd44, Cd47, Cd48, Cd5, Cd52, Cd53, Cd55, Cd59a, Cd6, Cd63, Cd68, Cd69, Cd7, Cd80, Cd81, Cd82, Cd83, Cd84, Cd86, Cd9, Cd93, Cd96, Cd99l2, Cda, Cdadc1,
Cdan1, Cdc123, Cdc14a, Cdc14b, Cdc16, Cdc20, Cdc20b, Cdc23, Cdc25a, Cdc25b, Cdc26, Cdc27, Cdc34, Cdc37, Cdc37l1, Cdc40, Cdc42, Cdc42bpa, Cdc42bpb, Cdc42bpg, Cdc42ep1, Cdc42ep2, Cdc42ep4, Cdc42ep5, Cdc42se1,
Cdc42se2, Cdc45, Cdc50a, Cdc50b, Cdc5l, Cdc6, Cdc7, Cdc73, Cdca2, Cdca3, Cdca4, Cdca5, Cdca7, Cdca7l, Cdca8, Cdcp2, Cdh10, Cdh2, Cdh23, Cdh24, Cdh6, Cdh8, Cdip1, Cdipt, Cdiptos,
Cdk1, Cdk10, Cdk11b, Cdk12, Cdk13, Cdk14, Cdk15, Cdk16, Cdk17, Cdk19, Cdk2, Cdk20, Cdk2ap1, Cdk2ap2, Cdk4, Cdk5, Cdk5r1, Cdk5rap1, Cdk5rap2, Cdk5rap3, Cdk6, Cdk7, Cdk8, Cdk9, Cdkal1,
Cdkl2, Cdkl3, Cdkl4, Cdkl5, Cdkn1a, Cdkn1b, Cdkn2a, Cdkn2aip, Cdkn2c, Cdkn2d, Cdkn3, Cdnf, Cdo1, Cdon, Cdpf1, Cdr1, Cdr2, Cdr2l, Cds1, Cds2, Cdsn, Cdt1, Cdv3, Cdx1, Cdyl,
Cdyl2, Cebpa, Cebpb, Cebpd, Cebpg, Cebpz, Cebpzos, Cecr2, Celf1, Celf2, Celf5, Celf6, Celsr1, Celsr2, Cemip, Cemip2, Cenatac, Cenpa, Cenpb, Cenpc1, Cenpe, Cenpf, Cenph, Cenpi, Cenpk,
Cenpl, Cenpm, Cenpn, Cenpo, Cenpp, Cenps, Cenpt, Cenpu, Cenpv, Cenpw, Cenpx, Cep104, Cep112, Cep120, Cep126, Cep128, Cep131, Cep135, Cep152, Cep162, Cep164, Cep170, Cep170b, Cep19, Cep20,
Cep250, Cep290, Cep295, Cep350, Cep41, Cep44, Cep55, Cep57, Cep57l1, Cep63, Cep68, Cep70, Cep72, Cep76, Cep78, Cep83, Cep85, Cep85l, Cep89, Cep95, Cep97, Cept1, Cer1, Cercam, Cerk,
Cerkl, Cers1, Cers2, Cers4, Cers5, Cers6, Cert1, Cetn2, Cetn3, Cetn4, Cfap100, Cfap119, Cfap126, Cfap184, Cfap20, Cfap20dc, Cfap210, Cfap221, Cfap251, Cfap298, Cfap299, Cfap300, Cfap36, Cfap410, Cfap44,
Cfap45, Cfap46, Cfap52, Cfap53, Cfap54, Cfap57, Cfap58, Cfap61, Cfap74, Cfap77, Cfap97, Cfap97d2, Cfdp1, Cfl1, Cfl2, Cflar, Cfp, Cgas, Cggbp1, Cgn, Cgnl1, Cgref1, Cgrrf1, Chac1, Chac2,
Chad, Chadl, Chaf1a, Chaf1b, Champ1, Chchd1, Chchd2, Chchd2l2, Chchd3, Chchd4, Chchd5, Chchd6, Chchd7, Chd1, Chd1l, Chd2, Chd4, Chd6, Chd7, Chd8, Chd9, Chdh, Chek1, Chek2, Cherp,
Chfr, Chga, Chic2, Chid1, Chil5, Chka, Chkb, Chm, Chmp1a, Chmp1b2, Chmp2a, Chmp2b, Chmp3, Chmp4b, Chmp5, Chmp6, Chmp7, Chn1, Chn2, Chordc1, Chp1, Chpf, Chpf2, Chpt1, Chrac1,
Chrdl2, Chrna4, Chrna7, Chrna9, Chrnb2, Chrnb4, Chrnd, Chst10, Chst11, Chst12, Chst14, Chst15, Chst2, Chst3, Chst8, Chsy1, Chtf18, Chtf8, Chtop, Chuk, Churc1, Ciao1, Ciao2a, Ciao2b, Ciao3,
Ciapin1, Ciart, Cib1, Cibar1, Cibar2, Cic, Cidea, Cideb, Cilk1, Cilp2, Cimip3, Cimip5, Cinp, Cip2a, Cipc, Cirbp, Cirsr, Cisd1, Cisd2, Cisd3, Cish, Cit, Cited1, Cited2, Ciz1,
Ckap2, Ckap2l, Ckap4, Ckap5, Cklf, Ckmt1, Cks1b, Cks2, Clasp1, Clasrp, Clba1, Clca2, Clca4b, Clcc1, Clcf1, Clcn2, Clcn3, Clcn4, Clcn5, Clcn6, Clcn7, Cldn12, Cldn15, Cldn20, Cldn23,
Cldn3, Cldn4, Cldnd1, Clec12a, Clec12b, Clec16a, Clec2d, Clec2i, Clec2l, Clec4d, Clec4g, Clhc1, Clic1, Clic4, Clic5, Clic6, Clint1, Clip1, Clip4, Clk1, Clk2, Clk3, Clk4, Cln3, Cln5,
Cln6, Cln8, Clns1a, Clock, Clp1, Clpb, Clpp, Clptm1, Clptm1l, Clpx, Clspn, Clstn1, Clstn2, Clta, Cltb, Cltc, Clu, Cluh, Clvs2, Clybl, Cmah, Cmas, Cmbl, Cmc1, Cmc2,
Cmc4, Cmip, Cmklr1, Cmpk1, Cmpk2, Cmss1, Cmtm3, Cmtm6, Cmtm7, Cmtm8, Cmtr1, Cmtr2, Cmya5, Cnbd2, Cnbp, Cndp2, Cnep1r1, Cnga3, Cnih1, Cnih2, Cnih3, Cnih4, Cnksr1, Cnksr3, Cnn2,
Cnn3, Cnnm1, Cnnm2, Cnnm3, Cnnm4, Cnot1, Cnot10, Cnot11, Cnot12, Cnot2, Cnot3, Cnot4, Cnot6, Cnot6l, Cnot7, Cnot8, Cnot9, Cnp, Cnppd1, Cnpy1, Cnpy2, Cnpy3, Cnpy4, Cnr1, Cnr2,
Cnst, Cntd1, Cntfr, Cntln, Cntn5, Cntnap2, Cntrl, Cntrob, Coa3, Coa4, Coa5, Coa6, Coa7, Coa8, Coasy, Cobl, Cobll1, Coch, Cog1, Cog2, Cog3, Cog4, Cog5, Cog6, Cog7,
Cog8, Coil, Col11a2, Col12a1, Col13a1, Col15a1, Col16a1, Col18a1, Col1a1, Col23a1, Col25a1, Col26a1, Col27a1, Col2a1, Col3a1, Col4a1, Col4a2, Col5a1, Col5a2, Col5a3, Col6a2, Col8a2, Colec12, Colgalt1, Commd1,
Commd10, Commd1b, Commd2, Commd3, Commd4, Commd5, Commd6, Commd7, Commd8, Commd9, Comt, Comtd1, Cop1, Copa, Copb1, Copb2, Cope, Copg1, Copg2, Coprs, Cops2, Cops3, Cops4, Cops5, Cops6,
Cops7a, Cops7b, Cops8, Cops9, Copz1, Copz2, Coq10b, Coq2, Coq3, Coq4, Coq5, Coq6, Coq8a, Coq8b, Coq9, Coro1a, Coro1b, Coro1c, Coro2a, Coro2b, Coro6, Coro7, Cotl1, Cox10, Cox11,
Cox14, Cox15, Cox16, Cox17, Cox18, Cox19, Cox20, Cox4i1, Cox4i2, Cox5a, Cox5b, Cox5b-ps, Cox6a1, Cox6b1, Cox6c, Cox7a1, Cox7a2, Cox7a2l, Cox7b, Cox7c, Cox8a, Coxfa4, Coxfa4l3, Cp, Cpa3,
Cpap, Cpd, Cpe, Cpeb1, Cpeb2, Cpeb3, Cped1, Cplane1, Cplane2, Cplx1, Cplx3, Cpm, Cpne1, Cpne2, Cpne3, Cpne8, Cpne9, Cpped1, Cpq, Cpsf1, Cpsf2, Cpsf3, Cpsf4, Cpsf4l, Cpsf6,
Cpsf7, Cpt1a, Cpt1b, Cpt1c, Cpt2, Cptp, Cr1l, Cr2, Cracd, Cracdl, Cracr2a, Cracr2b, Cradd, Cramp1, Crat, Crb1, Crb3, Crbn, Crcp, Creb1, Creb3, Creb3l1, Creb3l2, Creb5, Crebl2,
Crebrf, Crebzf, Creg1, Creld1, Creld2, Crem, Crhr2, Crim1, Crip1, Crip2, Cript, Cripto, Crk, Crkl, Crlf1, Crlf2, Crlf3, Crls1, Crmp1, Crnkl1, Crocc, Crot, Crtac1, Crtc1, Crtc2,
Crtc3, Cry1, Cry2, Cryab, Crybg1, Crybg2, Crygn, Crygs, Cryl1, Cryz, Cryzl1, Cs, Csde1, Cse1l, Csf1, Csgalnact1, Csgalnact2, Csk, Csmd2, Csnk1a1, Csnk1d, Csnk1e, Csnk1g1, Csnk1g2, Csnk1g3,
Csnk2a1, Csnk2a2, Csnk2b, Cspg4b, Cspg5, Cspp1, Csrnp2, Csrp1, Csrp2, Cst3, Cst7, Cstad, Cstb, Cstdc2, Cstf1, Cstf2, Cstf2t, Cstf3, Ctbp1, Ctbp2, Ctbs, Ctc1, Ctcf, Ctdnep1, Ctdp1,
Ctdsp1, Ctdsp2, Ctdspl, Ctdspl2, Cth, Ctif, Ctla2a, Ctla2b, Ctla4, Ctnna1, Ctnna3, Ctnnal1, Ctnnb1, Ctnnbip1, Ctnnbl1, Ctnnd1, Ctnnd2, Ctns, Ctps1, Ctps2, Ctr9, Ctsa, Ctsb, Ctsc, Ctsd,
Ctse, Ctsl, Ctso, Ctss, Ctsw, Cttn, Cttnbp2nl, Ctu1, Ctu2, Ctxn1, Ctxn2, Ctxnd1, Cuedc1, Cuedc2, Cul1, Cul2, Cul3, Cul4a, Cul4b, Cul5, Cul7, Cul9, Cuta, Cutc, Cux1,
Cux2, Cwc15, Cwc22, Cwc25, Cwc27, Cwf19l1, Cwf19l2, Cwh43, Cx3cl1, Cx3cr1, Cxcl10, Cxcl11, Cxcl12, Cxcl16, Cxcl5, Cxcr3, Cxcr4, Cxcr6, Cxxc1, Cxxc5, Cyb561, Cyb561a3, Cyb561d1, Cyb561d2, Cyb5a,
Cyb5b, Cyb5d1, Cyb5d2, Cyb5r1, Cyb5r4, Cyb5rl, Cyba, Cybc1, Cyc1, Cycs, Cyfip1, Cyfip2, Cyhr1, Cyld, Cyp11a1, Cyp1b1, Cyp20a1, Cyp26a1, Cyp2j6, Cyp2j9, Cyp2s1, Cyp2u1, Cyp2w1, Cyp39a1, Cyp46a1,
Cyp4f13, Cyp4f16, Cyp4f17, Cyp4f18, Cyp4v3, Cyp51, Cyren, Cyrib, Cysrt1, Cystm1, Cyth1, Cyth2, Cyth3, Cyth4, Cytip, Czib, D130052B06Rik, D16Ertd472e, D17H6S53E, D1Pas1, D2hgdh, D3Ertd751e, D430041D05Rik, D5Ertd579e, D630036H23Rik,
D630039A03Rik, D630045J12Rik, D8Ertd738e, D930020B18Rik, D930048N14Rik, Daam1, Dab1, Dab2, Dab2ip, Dach2, Dact2, Dact3, Dad1, Dag1, Dagla, Daglb, Dalrd3, Dap, Dap3, Dapk1, Dapk2, Dapk3, Dapp1, Dars2, Daxx,
Dazap1, Dazap2, Dbf4, Dbi, Dbil5, Dbn1, Dbndd1, Dbndd2, Dbp, Dbr1, Dbt, Dcaf1, Dcaf10, Dcaf11, Dcaf12, Dcaf13, Dcaf15, Dcaf17, Dcaf4, Dcaf5, Dcaf6, Dcaf8, Dcakd, Dcbld1, Dcbld2,
Dcdc2a, Dcdc2b, Dck, Dclk1, Dclk2, Dclre1a, Dclre1b, Dclre1c, Dcp1a, Dcp1b, Dcp2, Dcph1, Dcps, Dcst1, Dctd, Dctn1, Dctn2, Dctn3, Dctn4, Dctn5, Dctn6, Dctpp1, Dcun1d1, Dcun1d2, Dcun1d3,
Dcun1d4, Dcun1d5, Dcxr, Dda1, Ddah1, Ddah2, Ddb1, Ddb2, Ddc, Ddhd1, Ddhd2, Ddi2, Ddias, Ddit3, Ddit4, Ddit4l, Ddn, Ddost, Ddr1, Ddr2, Ddrgk1, Ddt, Ddx1, Ddx10, Ddx11,
Ddx17, Ddx18, Ddx19a, Ddx19b, Ddx20, Ddx21, Ddx23, Ddx24, Ddx25, Ddx27, Ddx31, Ddx39a, Ddx39b, Ddx3x, Ddx3y, Ddx4, Ddx41, Ddx42, Ddx46, Ddx47, Ddx49, Ddx50, Ddx51, Ddx52, Ddx54,
Ddx55, Ddx56, Ddx59, Ddx6, Ddx60, Deaf1, Decr1, Decr2, Dedd, Dedd2, Def6, Def8, Defb1, Degs1, Degs2, Dek, Dele1, Dennd10, Dennd11, Dennd1a, Dennd1b, Dennd1c, Dennd2a, Dennd2b, Dennd2c,
Dennd2d, Dennd3, Dennd4a, Dennd4b, Dennd4c, Dennd5a, Dennd5b, Dennd6a, Dennd6b, Denr, Depdc1a, Depdc1b, Depdc5, Depp1, Deptor, Dera, Derl1, Derl2, Derl3, Derpc, Desi1, Desi2, Det1, Dexi, Dffa,
Dffb, Dgat1, Dgat2, Dgcr2, Dgcr6, Dgcr8, Dgka, Dgkd, Dgke, Dgkg, Dgkh, Dgki, Dgkq, Dgkz, Dglucy, Dguok, Dhcr24, Dhcr7, Dhdds, Dhfr, Dhodh, Dhps, Dhrs1, Dhrs11, Dhrs13,
Dhrs3, Dhrs4, Dhrs7, Dhrs7b, Dhrs9, Dhx15, Dhx16, Dhx29, Dhx30, Dhx32, Dhx33, Dhx34, Dhx35, Dhx36, Dhx37, Dhx38, Dhx40, Dhx57, Dhx58, Dhx8, Dhx9, Diablo, Diaph1, Diaph2, Diaph3,
Dicer1, Dido1, Dimt1, Dio3, Dip2a, Dip2b, Dip2c, Dipk1a, Dipk1b, Dipk1c, Dipk2a, Diras2, Dis3, Dis3l, Dis3l2, Disp1, Disp2, Disp3, Dixdc1, Dkc1, Dlat, Dlc1, Dld, Dlec1, Dleu7,
Dlg1, Dlg3, Dlg4, Dlg5, Dlgap1, Dlgap3, Dlgap4, Dlgap5, Dlk1, Dll1, Dll3, Dlst, Dlx1, Dlx2, Dlx4, Dlx5, Dlx6, Dmac1, Dmac2, Dmac2l, Dmap1, Dmc1, Dmd, Dmp1, Dmpk,
Dmrt1, Dmrta2, Dmrtb1, Dmtf1, Dmwd, Dmxl1, Dmxl2, Dna2, Dnaaf1, Dnaaf10, Dnaaf19, Dnaaf4, Dnaaf5, Dnah1, Dnah14, Dnah17, Dnah7a, Dnah8, Dnai1, Dnai2, Dnai3, Dnai4, Dnai7, Dnaja1, Dnaja2,
Dnaja3, Dnaja4, Dnajb1, Dnajb11, Dnajb12, Dnajb13, Dnajb14, Dnajb2, Dnajb3, Dnajb4, Dnajb5, Dnajb6, Dnajb9, Dnajc1, Dnajc10, Dnajc11, Dnajc12, Dnajc13, Dnajc14, Dnajc15, Dnajc16, Dnajc17, Dnajc18, Dnajc19, Dnajc2,
Dnajc21, Dnajc22, Dnajc24, Dnajc25, Dnajc27, Dnajc28, Dnajc3, Dnajc30, Dnajc4, Dnajc5, Dnajc6, Dnajc7, Dnajc8, Dnajc9, Dnal4, Dnali1, Dnase1l1, Dnase1l3, Dnase2a, Dner, Dnhd1, Dnlz, Dnm1, Dnm1l, Dnm2,
Dnm3, Dnmt1, Dnmt3a, Dnmt3b, Dnmt3l, Dnpep, Dnph1, Dntt, Dnttip1, Dnttip2, Doc2a, Doc2b, Dock1, Dock10, Dock11, Dock2, Dock3, Dock4, Dock5, Dock6, Dock7, Dock8, Dock9, Dohh, Dok2,
Dok7, Dolk, Dolpp1, Donson, Dop1a, Dop1b, Dot1l, Dpagt1, Dpcd, Dpep1, Dpep2, Dpf1, Dpf2, Dpf3, Dph1, Dph2, Dph3, Dph5, Dph6, Dph7, Dpm1, Dpm2, Dpm3, Dpp3, Dpp4,
Dpp6, Dpp7, Dpp8, Dpp9, Dppa2, Dppa4, Dppa5a, Dpy19l1, Dpy19l3, Dpy19l4, Dpy30, Dpysl2, Dpysl3, Dpysl4, Dpysl5, Dr1, Dram1, Dram2, Drap1, Draxin, Drc1, Drc10, Drc12, Drc2, Drc3,
Drc4, Drc8, Drd1, Drd4, Drd5, Drg1, Drg2, Drosha, Dscam, Dscaml1, Dscc1, Dsel, Dsn1, Dst, Dstn, Dstyk, Dtd1, Dtd2, Dtl, Dtnb, Dtnbp1, Dtwd1, Dtwd2, Dtx1, Dtx2,
Dtx3, Dtx3l, Dtx4, Dtymk, Duox2, Duoxa1, Duoxa2, Dus1l, Dus2, Dus3l, Dus4l, Dusp1, Dusp10, Dusp11, Dusp12, Dusp13, Dusp14, Dusp15, Dusp16, Dusp18, Dusp19, Dusp2, Dusp22, Dusp23, Dusp26,
Dusp28, Dusp3, Dusp4, Dusp5, Dusp6, Dusp7, Dut, Dvl1, Dvl2, Dvl3, Dxo, Dym, Dync1h1, Dync1i2, Dync1li1, Dync1li2, Dync2h1, Dync2i1, Dync2li1, Dynll1, Dynll2, Dynlrb1, Dynlrb2, Dynlt1, Dynlt2b,
Dynlt3, Dynlt4, Dynlt5, Dyrk1a, Dyrk1b, Dyrk2, Dyrk3, Dysf, Dzank1, Dzip1, Dzip1l, Dzip3, E030030I06Rik, E130114P18Rik, E130116L18Rik, E130208F15Rik, E2f1, E2f2, E2f3, E2f4, E2f5, E2f7, E2f8, E4f1, Eaf1,
Eaf2, Eapp, Ears2, Ebag9, Ebf1, Ebf2, Ebf3, Ebf4, Ebi3, Ebna1bp2, Ebp, Ebpl, Ecd, Ece1, Ece2, Ecel1, Ech1, Echdc1, Echdc2, Echdc3, Echs1, Eci1, Eci2, Ecm1, Ecm2,
Ecpas, Ecsit, Ect2, Ect2l, Eda, Eda2r, Edc3, Edc4, Edem1, Edem2, Edem3, Edf1, Edil3, Edn3, Ednra, Ednrb, Edrf1, Eea1, Eed, Eef1a1, Eef1a2, Eef1akmt1, Eef1akmt2, Eef1akmt3, Eef1akmt4
